# HuNS1

Organism: Homo sapiens
Source: Enrichr library DepMap WG CRISPR Screens Broad CellLines 2019
Set type: genes whose CRISPR knockout reduces the fitness of a cancer cell line
Resource: https://depmap.org/

Genes (492):
EPS15L1, ZBTB39, ZC3H11A, GNE, ST20, CRAMP1, DOCK6, PTDSS1, TMED10, OR1E2, OGDH, CCNL2, CPSF7, STEAP3, ASPM, PTCH2, SPATA21, WHAMM, TMEM167A, SPTSSA, ELOF1, DDX39B, COMMD5, GTF2I, NFATC2IP,
CHKA, LIN54, OGFOD1, TRIM49C, RGMA, RAP1A, MATR3, PPCDC, WASHC4, NCKAP1L, TNPO1, NBPF15, NCOA5, LINC02875, ATP5MGL, ZBTB45, MDH2, TNFRSF12A, NANS, FAAP100, RIF1, CCND2, PROCA1, BRIP1, ME2,
ACD, NIPBL, BTAF1, CBLN1, SH3GL1, KRTAP4-7, POC1A, RNASEH2A, CCNT1, UFSP2, IPPK, CEPT1, WASHC2C, RUNX3, APC, NME2, PPP1R14B, PRODH, PRP4K, RAB14, GART, SREBF1, EBF1, MED24, PIGH,
EDRF1, EAPP, ALG8, GALE, SPDYE1, SLC7A1, TGFBRAP1, SGPP1, HAX1, ARF6, USP6, DPH2, TDP2, RPE65, RNF181, DPF2, TUSC2, LRWD1, SPATA31A5, RABEP1, SMG8, SNRPB2, POLE3, ZER1, RPL26L1,
TAF12, CASTOR3P, AXIN1, UGP2, CPAMD8, TSC22D2, CIMIP5, LINS1, DMXL1, RAB21, DCPS, PSMF1, AP1B1, ASCL1, WASHC3, UBIAD1, BORCS8, CAB39, NEK6, PEX1, CS, TAF6L, LST1, H2BC18, VPS8,
TMEM127, SREBF2, ACTR5, MTRNR2L1, FZR1, YPEL3, CLK2, CPQ, LCMT1, H4C12, AP1M1, TAF5L, VAPA, MYB, SLC35E2A, DMKN, RBM33, EXOC2, IDH3A, HNRNPA1, H3-5, LTB4R2, GABPB1, OR4D9, ACLY,
MBNL1, ZC3H10, PTMA, RFK, WDR88, UBE2C, AFTPH, FCGR1BP, OBP2A, PAX5, HNRNPA0, TTC7A, ELMO2, SLC4A7, POLQ, RPP25L, KRTAP19-3, MIX23, RAB10, ITSN2, FANCL, DLD, VPS39, DPM3, HTT,
YPEL1, INO80B, PPP1R21, TRAF6, ZBTB12, PAGR1, ALG12, NAMPT, WBP1L, TIPRL, KIF22, RARRES2, H2BC15, MMP25, PRPF39, PSME2, NISCH, ALG6, COQ5, KMT2D, FGFR1OP2, SLC2A1, HK2, RBM18, RAD51B,
MAP3K3, OVGP1, CHCHD3, MTCH2, BAHD1, ATIC, EGLN2, FBXO7, KHSRP, GPI, RNF41, USP17L5, ACTR3, DOCK2, ATP13A1, DPM1, CARM1, MEN1, YBX2, RBM5, BATF, PDCL, WASHC5, STT3B, DAXX,
GTF2F1, RBX1, COMMD8, GCLC, ATF6B, DSCC1, FSAF1, AMBRA1, ACOT12, RC3H1, JUNB, GPHRA, ELOVL1, GNG5, TMCO5A, HOXA13, DENND4A, CASC3, CIAO2A, TLCD3B, H1-3, SPRR2G, TBL1XR1, CLPS, DOLPP1,
ADSS2, API5, FANCA, STX4, UBE4B, CARS2, SETD5, SNRPA, SUDS3, SRM, PHC1, MMACHC, SLC20A1, QRICH1, CTBP1, ALAD, ATP5PO, EMC6, DPPA2, HEATR5B, CSTB, CTC1, HNF1B, ANKFY1, SLC35A1,
SYVN1, IREB2, MZF1, STN1, HNRNPA3, EML2-AS1, ABCB10, ERCC4, BORCS7, CEP152, STX10, PTAR1, TADA1, WDR62, METTL23, TBCK, CCDC106, SAP130, FABP5, AGFG1, WDR91, CEP68, PRCC, H2BC21, CDCA3,
TRNAU1AP, H2AC7, CAPZA1, VPS72, PDXK, AP1G1, HNRNPUL2, PIGB, ESCO2, RBPJ, GPX2, UBE2G2, ICMT, DDX39A, PRAMEF5, PAXIP1, RBM7, MT2A, KXD1, GLRX3, RNF115, SMPD1, SLC25A32, CHTOP, ANG,
STUB1, RBM23, PIK3CD, YTHDF2, NSMCE4A, CDC42SE1, VOPP1, RAB18, PACSIN3, KNTC1, FAM219A, TIGD1, RPIA, UBE2T, UMPS, GABRD, ARL8B, EIF3J, RHOA, VPS50, ATP5PB, EID2B, CHTF18, ANKRD11, GUCA2A,
PLIN3, TAS2R10, MGAT1, EIPR1, VPS45, ARMC6, H2BC10, CCDC74B, ARMH3, ZC3H12A, AMD1, VPS36, ILK, IKZF3, SLC25A1, CENPB, CCDC144NL, KCNJ4, NCOR2, ATP6V0D1, RNF26, SHMT2, WDR83OS, MDM2, TAF11,
FOXK1, NPIPB6, GPR137, KRTAP10-1, GOLGA6L6, RGS3, PICALM, RAB5C, PPP4R3A, CD2BP2, OXSR1, H1-4, ZNF511, SMARCA5, FEM1A, FCHO1, KDSR, GTF3C3, SUPT20H, SERF2, TEAD3, UAP1, TAF13, COMMD7, TVP23C,
SEPTIN9, NAGLU, PPP6R2, MBD3L2, RFWD3, COMMD2, ATXN7L3, GFPT1, ST13, CHRND, ARPC2, MGAT2, VPS37C, EPC2, E2F1, CORO1A, POLG, KMT2A, PRRC2C, MYCBP, CSDE1, VDAC1, BORCS5, MINDY1, KLF7,
ABT1, SLC4A5, DNAJB12, COA6, ZBTB7A, DNAJA1, ATP1B3, IRF4, ARF1, TMEM230, RPL13A, GPS2, IPO5, RAB7A, SLC3A2, GPR61, SLC6A6, SLC16A13, TMEM240, FECH, ZNF622, KHDC4, USE1, CUL7, LENG1,
ZNF609, VTI1B, MED31, FANCF, RAB11A, ZNF24, SLC35G6, STXBP3, WDR48, KIF18B, ZNF384, NPM3, DARS2, NMNAT1, RAC2, HNRNPA1L2, MZT2B, CENPP, PACS2, ZNHIT1, RAB1B, ZNF335, CMAS, ZNF169, PFAS,
PI4KB, GNPNAT1, SDF2L1, EXOC6, SLC16A5, NPIPB5, DLST, USHBP1, EPC1, ASF1B, FANCC, CERT1, HCRTR1, RSAD1, PALB2, BRD2, ALDH18A1
